Organism: Mus musculus
Source: Enrichr library MGI Mammalian Phenotype 2017
Set type: genes associated with a phenotype

Genes (30):
- Bmp7 (bone morphogenetic protein 7)
- Ccn2 (cellular communication network factor 2)
- Col11a1 (collagen, type XI, alpha 1)
- Dlx5 (distal-less homeobox 5)
- Dph1 (diphthamide biosynthesis 1)
- Edn1 (endothelin 1)
- Ednra (endothelin receptor type A)
- Egfr (epidermal growth factor receptor)
- Fgf9 (fibroblast growth factor 9)
- Flvcr1 (feline leukemia virus subgroup C cellular receptor 1)
- Foxc1 (forkhead box C1)
- Foxc2 (forkhead box C2)
- Foxi3 (forkhead box I3)
- Fuz (fuzzy planar cell polarity protein)
- Hand2 (heart and neural crest derivatives expressed 2)
- Hapln1 (hyaluronan and proteoglycan link protein 1)
- Hoxa2 (homeobox A2)
- Mmp14 (matrix metallopeptidase 14 (membrane-inserted))
- Otx2 (orthodenticle homeobox 2)
- Pitx1 (paired-like homeodomain transcription factor 1)
- Pitx2 (paired-like homeodomain transcription factor 2)
- Prdm16 (PR domain containing 16)
- Pkd1 (polycystin 1, transient receptor potential channel interacting)
- Prrx1 (paired related homeobox 1)
- Ror2 (receptor tyrosine kinase-like orphan receptor 2)
- Rspo2 (R-spondin 2)
- Six1 (sine oculis-related homeobox 1)
- Smad2 (SMAD family member 2)
- Sox9 (SRY (sex determining region Y)-box 9)
- Zeb1 (zinc finger E-box binding homeobox 1)

Gene set: MP:0005587 abnormal Meckel's cartilage morphology
